Organism: Homo sapiens
Source: Human Phenotype Ontology gene annotations

Genes with this phenotype in their diseases (3):
- MT-TL1 (mitochondrially encoded tRNA leucine 1 (UUA/G)): Kearns-Sayre syndrome (ORPHA:480, frequent)
- RRM2B (ribonucleotide reductase regulatory TP53 inducible subunit M2B): Kearns-Sayre syndrome (ORPHA:480, frequent)
- MT-ATP8 (mitochondrially encoded ATP synthase 8): Kearns-Sayre syndrome (ORPHA:480, frequent)

Phenotype: Progressive intervertebral space narrowing
A progressive form of decreased height of the intervertebral disk.
Identifier: HP:0004622
Parent terms: is a Intervertebral space narrowing
